BTN2A3P (Homo sapiens): relations recorded in curated interaction databases

BTN2A3P interacts with DHRS7 (BioGRID) [PMID 33961781]; GLMN (BioGRID) [PMID 33961781]; MOSPD2 (BioGRID) [PMID 33961781]; SPCS1 (BioGRID) [PMID 33961781]; SPCS2 (BioGRID) [PMID 33961781]; VIRMA (BioGRID) [PMID 29507755].